Organism: Drosophila melanogaster
Source: Gene Ontology annotations
Aspect: molecular function
Evidence codes: IEA electronic annotation; ISS sequence or structural similarity

Genes annotated directly (1):
- cin (cinnamon): enables, IEA; ISS

GO term: molybdopterin adenylyltransferase activity
Catalysis of the reaction ATP + molybdopterin = diphosphate + adenylyl-molybdopterin.
Identifier: GO:0061598
Parent terms: is a adenylyltransferase activity
